# protein neddylation (GO:0045116)

Organism: Caenorhabditis elegans
Source: WormEnrichr library Coexpression Predicted GO Biological Process 2018
Set type: genes predicted for the term from their co-expression with genes already linked to it

Genes (153):
act-2, apc-11, ari-1.2, arv-1, asd-1, asp-19, atg-18, baf-1, bir-1, blos-1, blos-4, bub-3, bud-31, ccch-5, cdk-1, cdk-4, cdl-1, ceh-21, ceh-39, cks-1, cpf-2, cpsf-4, crn-1, cul-1, cyb-1,
cyb-3, cyn-10, cyn-12, cyn-8, dad-1, dcn-1, ddi-1, dlc-1, dpy-30, dscc-1, dss-1, efl-1, eme-1, ensa-1, epg-2, epg-6, F18E3.10, F22B5.10, F39F10.3, F49C12.11, F56F11.4, fkh-10, flh-3, fndc-1, fzy-1,
gmpr-1, gut-2, ham-3, hel-1, his-72, K08E4.2, kbp-1, kbp-2, kin-10, lgg-3, lin-37, lin-53, lin-54, lin-65, lsm-1, mag-1, mcm-7, mdf-2, mdt-18, mei-1, memb-2, mis-12, mrg-1, ned-8, npp-18,
pap-1, pcn-1, pen-2, pmlr-1, pold-2, pole-2, pqbp-1.1, pri-1, prps-1, R02C2.1, ran-1, rba-1, rbm-22, rbx-1, repo-1, rfc-2, rfc-3, rfl-1, rnh-2, rnp-2, rnp-3, rnp-4, rnr-2, rpa-2, rpb-4,
rpb-7, rsp-2, rsp-3, rsp-4, rsp-6, sas-6, sdz-28, sea-1, set-1, sftb-6, skr-10, skr-2, skr-7, smo-1, snfc-5, snr-2, snr-3, snr-4, snr-5, snr-6, snrp-3, snu-13, spcs-2, spr-3, srdf-2.1,
srh-122, srh-141, srh-251, srh-289, srh-301, sup-36, sur-6, sut-6, swan-1, T19H12.2, taf-10, taf-11.1, tba-1, tbx-9, tipn-1, tsen-2, tsp-12, ubc-12, ubc-16, ubc-18, ubc-3, ubc-9, unc-37, ung-1, Y116A8C.19,
Y60A9.3, Y94A7B.11, zen-4
